Organism: Saccharomyces cerevisiae S288C
Source: Gene Ontology annotations
Aspect: biological process
Evidence codes: IBA biological aspect of ancestor; IMP mutant phenotype; NAS non-traceable author statement

Genes annotated directly (4):
- BUG1 (Bug1p): involved in, NAS PMID:17261844
- COG1: involved in, IMP PMID:15932880
- GRH1 (Grh1p): involved in, NAS PMID:17261844; IBA
- YPT10 (Rab family GTPase YPT10): involved in, IMP PMID:10394895

Genes annotated directly: involved in, IBA (16):
- ERP5 (Erp5p)
- YGR127W (uncharacterized protein)
- EMP24 (Emp24p)
- COG6
- LSB6 (1-phosphatidylinositol 4-kinase LSB6)
- VPS74 (Vps74p)
- ERP4 (Erp4p)
- ERV25 (Erv25p)
- ERV29 (protein ERV29)
- ERP2 (Erp2p)
- ECM30 (Ecm30p)
- GYP8 (GTPase-activating protein GYP8)
- ERP6 (Erp6p)
- ERP3 (Erp3p)
- RUD3 (Rud3p)
- ERP1 (Erp1p)

Complexes and other annotated entities (1):
- BUG1-GRH1 complex: involved in, NAS PMID:17261844

Further genes annotated to more specific terms (21):
BET1, BOS1, GOS1, MYO2, RET2, SEC17, SEC18, SEC22, SEC8, SED5, SFT1, SLY1, SNC1, SNC2, TLG1, TLG2, USO1, VTI1, YIP1, YKT6, YPT11

GO term: Golgi organization
A process that is carried out at the cellular level which results in the assembly, arrangement of constituent parts, or disassembly of the Golgi apparatus.
Identifier: GO:0007030
Synonyms: Golgi apparatus organization; Golgi organisation
Parent terms: is a organelle organization; part of endomembrane system organization
Child terms with annotated genes: vesicle fusion with Golgi apparatus (17); Golgi inheritance (4); Golgi distribution to daughter cells (2)
